# aggressive periodontitis

Organism: Danio rerio
Source: Alliance of Genome Resources disease annotations
Evidence codes: IEA electronic annotation

A periodontitis that is characterized by rapid attachment loss and bone destruction in the presence of little local factors such as dental plaque and dental calculus resulting in inflammation and a loss of periodontium.

Associated genes (26):
- apcs (amyloid P component, serum): marker via orthology, IEA based on CRP (Hsa)
- brinp3a.1 (BMP/retinoic acid inducible neural specific 3a, tandem duplicate 1): marker via orthology, IEA based on BRINP3 (Hsa)
- brinp3a.2 (BMP/retinoic acid inducible neural specific 3a, tandem duplicate 2): marker via orthology, IEA based on BRINP3 (Hsa)
- brinp3b (BMP/retinoic acid inducible neural specific 3b): marker via orthology, IEA based on BRINP3 (Hsa)
- ccl38.1 (chemokine (C-C motif) ligand 38, duplicate 1): implicated via orthology, IEA based on CCL2 (Hsa)
- ccl38.6 (chemokine (C-C motif) ligand 38, duplicate 6): implicated via orthology, IEA based on CCL2 (Hsa)
- ccr11.1 (chemokine (C-C motif) receptor 11.1): implicated via orthology, IEA based on CCR2 (Hsa)
- ccr2 (C-C motif chemokine receptor 2): implicated via orthology, IEA based on CCR2 (Hsa)
- col1a1a (collagen, type I, alpha 1a): implicated via orthology, IEA based on COL1A1 (Hsa)
- col1a1b (collagen, type I, alpha 1b): implicated via orthology, IEA based on COL1A1 (Hsa)
- crp3 (C-reactive protein 3): marker via orthology, IEA based on CRP (Hsa)
- crp4 (C-reactive protein 4): marker via orthology, IEA based on CRP (Hsa)
- crp5 (c-reactive protein, pentraxin-related 5): marker via orthology, IEA based on CRP (Hsa)
- crp6 (C-reactive protein 6): marker via orthology, IEA based on CRP (Hsa)
- crp7 (C-reactive protein 7): marker via orthology, IEA based on CRP (Hsa)
- gstm.1 (glutathione S-transferase mu, tandem duplicate 1): implicated via orthology, IEA based on GSTM1 (Hsa)
- gstm.2 (glutathione S-transferase mu tandem duplicate 2): implicated via orthology, IEA based on GSTM1 (Hsa)
- gstt1a (glutathione S-transferase theta 1a): implicated via orthology, IEA based on GSTT1 (Hsa)
- gstt1b (glutathione S-transferase theta 1b): implicated via orthology, IEA based on GSTT1 (Hsa)
- il10 (interleukin 10): marker via orthology, IEA based on IL10 (Hsa)
- il6 (interleukin 6 (interferon, beta 2)): implicated via orthology, IEA based on IL6 (Hsa)
- postna (periostin, osteoblast specific factor a): implicated via orthology, IEA based on Postn (Mmu)
- postnb (periostin, osteoblast specific factor b): implicated via orthology, IEA based on Postn (Mmu)
- ppiaa (peptidylprolyl isomerase Aa (cyclophilin A)): marker via orthology, IEA based on PPIA (Hsa)
- ppiab (peptidylprolyl isomerase Ab (cyclophilin A)): marker via orthology, IEA based on PPIA (Hsa)
- ppifa (peptidylprolyl isomerase Fa): marker via orthology, IEA based on PPIA (Hsa)

Further genes annotated to more specific terms (1):
- ctsc (cathepsin C)

Identifier: DOID:1474
Synonyms: circumpubertal periodontitis; early-onset periodontitis; JP; JPD; Juvenile Periodontitis; PPP
Parent terms: is a periodontitis
Child terms with annotated genes: aggressive periodontitis 1 (1)
